microRNA set: negative regulation of platelet-derived growth factor receptor signaling pathway (GO:0010642)
Species: Homo sapiens
Database: miEAA, GO Annotations indirect mature

microRNAs (155):
hsa-let-7b-5p, hsa-miR-122b-5p, hsa-miR-124-3p, hsa-miR-1249-5p, hsa-miR-125a-3p, hsa-miR-1273h-5p, hsa-miR-1277-5p, hsa-miR-1286, hsa-miR-1299, hsa-miR-1303, hsa-miR-1321, hsa-miR-142-3p, hsa-miR-149-3p, hsa-miR-153-3p, hsa-miR-155-5p, hsa-miR-15a-5p, hsa-miR-15b-5p, hsa-miR-16-5p, hsa-miR-1827, hsa-miR-190a-3p, hsa-miR-190a-5p, hsa-miR-190b-5p, hsa-miR-1910-3p, hsa-miR-195-5p, hsa-miR-205-5p,
hsa-miR-214-5p, hsa-miR-2278, hsa-miR-26b-5p, hsa-miR-27a-5p, hsa-miR-27b-5p, hsa-miR-28-5p, hsa-miR-296-5p, hsa-miR-299-3p, hsa-miR-30b-3p, hsa-miR-30c-1-3p, hsa-miR-30c-2-3p, hsa-miR-31-5p, hsa-miR-3120-3p, hsa-miR-3122, hsa-miR-3125, hsa-miR-3139, hsa-miR-3145-3p, hsa-miR-3149, hsa-miR-3150b-3p, hsa-miR-3158-3p, hsa-miR-3165, hsa-miR-32-5p, hsa-miR-328-3p, hsa-miR-329-3p, hsa-miR-335-5p,
hsa-miR-34a-5p, hsa-miR-34b-3p, hsa-miR-34c-5p, hsa-miR-3612, hsa-miR-3613-3p, hsa-miR-362-3p, hsa-miR-363-5p, hsa-miR-3688-5p, hsa-miR-3689a-3p, hsa-miR-3689b-3p, hsa-miR-3689c, hsa-miR-376a-2-5p, hsa-miR-376a-5p, hsa-miR-383-3p, hsa-miR-3913-5p, hsa-miR-3916, hsa-miR-3934-5p, hsa-miR-3941, hsa-miR-423-3p, hsa-miR-423-5p, hsa-miR-4261, hsa-miR-4265, hsa-miR-4266, hsa-miR-4270, hsa-miR-4276,
hsa-miR-4280, hsa-miR-4296, hsa-miR-4322, hsa-miR-4441, hsa-miR-449a, hsa-miR-449b-5p, hsa-miR-450a-1-3p, hsa-miR-4510, hsa-miR-4672, hsa-miR-4689, hsa-miR-4728-5p, hsa-miR-4739, hsa-miR-4756-5p, hsa-miR-4779, hsa-miR-4784, hsa-miR-4789-3p, hsa-miR-4789-5p, hsa-miR-4999-3p, hsa-miR-5004-5p, hsa-miR-5007-5p, hsa-miR-5011-5p, hsa-miR-505-3p, hsa-miR-511-3p, hsa-miR-5190, hsa-miR-545-3p,
hsa-miR-548au-3p, hsa-miR-548c-3p, hsa-miR-548p, hsa-miR-592, hsa-miR-597-5p, hsa-miR-603, hsa-miR-6127, hsa-miR-6128, hsa-miR-6129, hsa-miR-6130, hsa-miR-6132, hsa-miR-6133, hsa-miR-627-3p, hsa-miR-650, hsa-miR-6501-3p, hsa-miR-6510-5p, hsa-miR-6511a-5p, hsa-miR-6513-5p, hsa-miR-6514-3p, hsa-miR-6516-3p, hsa-miR-6721-5p, hsa-miR-6745, hsa-miR-6754-5p, hsa-miR-6768-5p, hsa-miR-6779-5p,
hsa-miR-6780a-5p, hsa-miR-6785-5p, hsa-miR-6788-5p, hsa-miR-6797-5p, hsa-miR-6799-5p, hsa-miR-6808-5p, hsa-miR-6811-3p, hsa-miR-6836-5p, hsa-miR-6854-3p, hsa-miR-6858-5p, hsa-miR-6859-5p, hsa-miR-6883-5p, hsa-miR-6893-5p, hsa-miR-7-5p, hsa-miR-708-5p, hsa-miR-7106-3p, hsa-miR-7106-5p, hsa-miR-764, hsa-miR-765, hsa-miR-7845-5p, hsa-miR-8485, hsa-miR-875-3p, hsa-miR-877-3p, hsa-miR-877-5p, hsa-miR-887-5p,
hsa-miR-891a-3p, hsa-miR-92a-3p, hsa-miR-92b-3p, hsa-miR-936, hsa-miR-940
